Organism: Caenorhabditis elegans
Source: Gene Ontology annotations
Aspect: biological process
Evidence codes: IEA electronic annotation; IMP mutant phenotype

Genes annotated directly (5):
- age-1 (Phosphatidylinositol 3-kinase age-1): involved in, IMP PMID:16950159
- kin-2 (cAMP-dependent protein kinase regulatory subunit): involved in, IEA
- pdk-1 (3-phosphoinositide-dependent protein kinase 1): involved in, IMP PMID:16950159
- daf-18 (Phosphatidylinositol 3,4,5-trisphosphate 3-phosphatase and dual-specificity protein phosphatase daf-18): involved in, IMP PMID:16950159
- pkc-1 (Protein kinase C;Protein kinase C-like 1B): involved in, IEA

Further genes annotated to more specific terms (48):
- tax-6 (Serine/threonine-protein phosphatase 2B catalytic subunit)
- dyf-11 (TRAF3-interacting protein 1)
- magi-1 (Guanylate kinase;Membrane-associated guanylate kinase, WW and PDZ domain-containing protein 2;PDZ domain-containing protein)
- nep-2 (Neprilysin-2)
- hpl-2 (Chromobox protein homolog hpl-2)
- let-60 (Ras protein let-60)
- srd-28 (Serpentine receptor class delta-28)
- dcr-1 (Death-promoting deoxyribonuclease)
- ins-6 (putative insulin-like peptide beta-type 5)
- ttx-3 (LIM/homeobox protein ttx-3)
- daf-22 (Non-specific lipid-transfer protein-like 2)
- nos-1 (Nanos-type domain-containing protein)
- ins-7 (Insulin-like peptide 7;putative insulin-like peptide beta-type 4)
- dop-1 (Dopamine receptor 1)
- kvs-4 (BTB domain-containing protein;putative voltage-gated potassium channel subunit kvs-4)
- nrde-3 (Nuclear RNAi defective-3 protein)
- gpa-10 (Guanine nucleotide-binding protein alpha-10 subunit)
- bbs-8 (Tetratricopeptide repeat protein 8)
- elpc-1 (Elongator complex protein 1)
- gpa-2 (Guanine nucleotide-binding protein alpha-2 subunit)
- kvs-3 (BTB domain-containing protein)
- mut-7 (Exonuclease mut-7)
- cat-2 (Biopterin-dependent aromatic amino acid hydroxylase family profile domain-containing protein;Tyrosine 3-monooxygenase)
- gcy-22 (Receptor-type guanylate cyclase gcy-22)
- daf-16 (Forkhead box protein O)
- fkh-9 (Forkhead transcription factor fkh-9)
- gap-1 (C2 domain-containing protein;GTPase Activating Protein family;Ras GTPase-activating protein gap-1)
- bam-2 (Neurexin-related protein bam-2)
- fbf-1 (Fem-3 mRNA-binding factor 1)
- hen-1 (HEsitatioN behavior)
- daf-11 (Receptor-type guanylate cyclase daf-11;guanylate cyclase)
- elpc-3 (Elongator complex protein 3)
- glr-1 (Glutamate receptor 1)
- nrx-1 (Neurexin-3-beta)
- egl-4 (cGMP-dependent protein kinase;cGMP-dependent protein kinase egl-4)
- sra-11 (Serpentine receptor class alpha-11)
- add-1 (Adducin-related protein 1;Class II aldolase/adducin N-terminal domain-containing protein)
- syx-2 (Putative syntaxin-2)
- aho-3 (Alpha/beta hydrolase domain-containing protein aho-3)
- unc-43 (Calcium/calmodulin-dependent protein kinase II association-domain domain-containing protein;Calcium/calmodulin-dependent protein kinase type II)
- nhr-153 (Nuclear hormone receptor family member nhr-153)
- olrn-1 (G_PROTEIN_RECEP_F1_2 domain-containing protein)
- acy-1 (adenylate cyclase)
- gap-3 (Ras-GAP domain-containing protein;SH2 domain-containing protein)
- casy-1 (Calsyntenin C-terminal domain-containing protein;Secreted calsyntenin-1)
- str-131 (Serpentine receptor class r-10)
- odr-1 (guanylate cyclase)
- gap-2 (Ras GTPase-activating protein gap-2)

GO term: learning or memory
The acquisition and processing of information and/or the storage and retrieval of this information over time.
Identifier: GO:0007611
Parent terms: is a behavior; is a cognition
Child terms with annotated genes: learning (37); memory (20)
